microRNA set: Ppp1r9a
Species: Mus musculus
Database: miEAA, NPInter mature

microRNAs (4):
mmu-miR-878-3p, mmu-miR-330-3p, mmu-miR-344-3p, mmu-miR-6240
